Granuloma Inguinale
Homo sapiens, Enrichr library Rare Diseases AutoRIF Gene Lists

Set type: genes associated with a disease
Resource: https://amp.pharm.mssm.edu/geneshot/

Genes (18):
FGG, LUM, AFP, KY, SELL, INA, LAT, CD4, TBP, MARS1, FRY, PIP, HLA-B, ITCH, CHIA, SRI, HIRA, CD22
